microRNA set: RP11-498C9.15
Species: Homo sapiens
Database: miEAA, NPInter precursor

microRNAs (5):
- hsa-mir-181d
- hsa-mir-6807
- hsa-mir-181c
- hsa-mir-98
- hsa-mir-29c
